Cytosolic sulfonation of small molecules
Homo sapiens, Harmonizome dataset Reactome Pathways 2014

Link: http://www.reactome.org/PathwayBrowser/#/R-HSA-156584
Set type: pathway

Genes (17):
- BPNT1 (3'(2'), 5'-bisphosphate nucleotidase 1)
- PAPSS1 (3'-phosphoadenosine 5'-phosphosulfate synthase 1)
- PAPSS2 (3'-phosphoadenosine 5'-phosphosulfate synthase 2)
- SLC26A1 (solute carrier family 26 member 1)
- SLC26A2 (solute carrier family 26 member 2)
- SLC35B2 (solute carrier family 35 member B2)
- SLC35B3 (solute carrier family 35 member B3)
- SULT1A1 (sulfotransferase family 1A member 1)
- SULT1A2 (sulfotransferase family 1A member 2)
- SULT1A3 (sulfotransferase family 1A member 3)
- SULT1B1 (sulfotransferase family 1B member 1)
- SULT1C2 (sulfotransferase family 1C member 2)
- SULT1C4 (sulfotransferase family 1C member 4)
- SULT1E1 (sulfotransferase family 1E member 1)
- SULT2A1 (sulfotransferase family 2A member 1)
- SULT2B1 (sulfotransferase family 2B member 1)
- SULT4A1 (sulfotransferase family 4A member 1)
